Organism: Candidozyma auris
Source: Gene Ontology annotations
Aspect: biological process
Evidence codes: IEA electronic annotation

Genes annotated directly (1):
- CJI97_002911: acts upstream of or within, IEA

Further genes annotated to more specific terms (12):
B9J08_003508, B9J08_003664, CJI97_000027, CJI97_001356, CJI97_003210, CJI97_003218, CJI97_003582, CJI97_003739, CJI97_003821, CJI97_004018, CJI97_004329, CJI97_005432

GO term: ATP biosynthetic process
The chemical reactions and pathways resulting in the formation of ATP, adenosine 5'-triphosphate, a universally important coenzyme and enzyme regulator.
Identifier: GO:0006754
Synonyms: ATP anabolism; ATP biosynthesis; ATP formation; ATP synthesis
Parent terms: is a nucleoside triphosphate biosynthetic process; is a purine ribonucleotide biosynthetic process; is a purine ribonucleoside triphosphate biosynthetic process; is a ATP metabolic process
Child terms with annotated genes: proton motive force-driven ATP synthesis (12)
